Disease: migraine
Species: Danio rerio
Database: Alliance of Genome Resources disease annotations
Description: A brain disease that is characterized by moderate to severe headaches, nausea, extreme sensitivity to light and sound and intense unilaterial throbbing or pulsing.
Identifier: DOID:6364
Synonyms: abdominal migraine; abdominal migraines; acute confusional migraine; acute confusional migraines; cervical migraine syndrome; cervical migraine syndromes
Parent terms: is a Primary Headache Disorders
Child terms with annotated genes: Stormorken syndrome (4); migraine with aura (20); migraine without aura (6)
Evidence codes: IEA electronic annotation

Associated genes (23):
- nppb (natriuretic peptide B): marker via orthology, IEA based on NPPB (Hsa)
- mthfr (methylenetetrahydrofolate reductase (NAD(P)H)): implicated via orthology, IEA based on MTHFR (Hsa)
- kcnk18 (potassium two pore domain channel subfamily K member 18): implicated via orthology, IEA based on KCNK18 (Hsa)
- maoa (monoamine oxidase a): implicated via orthology, IEA based on MAOA (Hsa)
- cacna1eb (calcium voltage-gated channel subunit alpha1 Eb): implicated via orthology, IEA based on unc-2 (Cel)
- cacna1bb (calcium voltage-gated channel subunit alpha1 Bb): implicated via orthology, IEA based on unc-2 (Cel)
- mfn1a (mitofusin 1a): marker via orthology, IEA based on Mfn1 (Rno)
- cacna1aa (calcium voltage-gated channel subunit alpha1 Aa): implicated via orthology, IEA based on CACNA1A (Hsa), unc-2 (Cel)
- phactr1 (phosphatase and actin regulator 1): implicated via orthology, IEA based on PHACTR1 (Hsa)
- tnfa (tumor necrosis factor a (TNF superfamily, member 2)): implicated via orthology, IEA based on TNF (Hsa)
- ednraa (endothelin receptor type Aa): implicated via orthology, IEA based on EDNRA (Hsa)
- trpv1 (transient receptor potential cation channel, subfamily V, member 1): implicated via orthology, IEA based on TRPV1 (Hsa)
- cacna1ba (calcium voltage-gated channel subunit alpha1 Ba): implicated via orthology, IEA based on unc-2 (Cel)
- calca (calcitonin related polypeptide alpha): implicated via orthology, IEA based on CALCA (Hsa) | marker via orthology, IEA based on Calca (Rno)
- fosaa (Fos proto-oncogene, AP-1 transcription factor subunit a): marker via orthology, IEA based on Fos (Rno)
- htr7a (5-hydroxytryptamine receptor 7a): implicated via orthology, IEA based on Htr7 (Rno)
- cacna1ab (calcium voltage-gated channel subunit alpha1 Ab): implicated via orthology, IEA based on CACNA1A (Hsa), unc-2 (Cel)
- tnfb (tumor necrosis factor b (TNF superfamily, member 2)): implicated via orthology, IEA based on TNF (Hsa)
- fosab (Fos proto-oncogene, AP-1 transcription factor subunit b): marker via orthology, IEA based on Fos (Rno)
- ednrab (endothelin receptor type Ab): implicated via orthology, IEA based on EDNRA (Hsa)
- mfn1b (mitofusin 1b): marker via orthology, IEA based on Mfn1 (Rno)
- cd40lg (CD40 ligand): marker via orthology, IEA based on CD40LG (Hsa)
- esr1 (estrogen receptor 1): implicated via orthology, IEA based on ESR1 (Hsa)

Further genes annotated to more specific terms (22):
atp1a1a.1, atp1a1a.2, atp1a1a.3, atp1a1a.4, atp1a1a.5, atp1a1b, atp1a2a, atp1a3a, atp1a3b, dbh, drd2a, drd2b, eno2, ldlra, ldlrb, orai1a, orai1b, s100b, scn1laa, scn1lab, stim1a, stim1b
